# abnormal pulmonary ventilation

Organism: Mus musculus (genes given as human orthologs)
Source: Harmonizome dataset MPO Gene-Phenotype Associations
Set type: phenotype
Association: gene-phenotype associations from phenotyping studies of knockout mice
Measurement: association by various assays depending on phenotype

anomaly of the respiratory minute volume, or the total volume of gas per minute inspired or expired expressed in liters per minute; refers to the exchange of air between the total respiratory space and the environment (Mammalian Phenotype Ontology, MP_0002338)

Genes (20):
SLC5A3, LEPR, EDNRA, FUT8, ACHE, PASK, DRD2, NIPAL3, CHRNB2, PKDCC, EGLN1, NDUFS4, MUC5B, NOS1, PBX3, PHOX2A, NDN, EPO, P2RX2, PHOX2B

Link: http://www.informatics.jax.org/searches/Phat.cgi?id=MP:0002338
